Organism: Homo sapiens
Source: miEAA, miRTarBase mature

microRNAs (18):
hsa-miR-1270 hsa-miR-139-3p hsa-miR-15a-5p hsa-miR-15b-5p hsa-miR-16-5p hsa-miR-195-5p hsa-miR-26a-1-3p hsa-miR-26a-2-3p hsa-miR-340-5p hsa-miR-432-5p hsa-miR-4531 hsa-miR-4633-5p hsa-miR-532-5p hsa-miR-576-5p hsa-miR-620 hsa-miR-6813-3p hsa-miR-769-5p hsa-miR-877-3p

microRNA set: LRPPRC
